Organism: Homo sapiens
Source: Harmonizome dataset HMDB Metabolites of Enzymes
Set type: metabolite
Association: protein-metabolite associations by manual literature curation
Measurement: association by literature curation

Genes (34):
PNPLA3 LPL APOA4 CPT2 CEL PLB1 CD36 MOGAT1 LIPG APOC3 APOE CES1 PNLIP CETP MGLL SLC27A1 CPT1A MOGAT3 LIPC APOB PNLIPRP1 CPT1B P4HB MTTP APOA1
DGAT1 MOGAT2 PNPLA4 LIPA LIPF DGAT2 APOA5 PNLIPRP2 LIPE

Gene set: TG(18:2(9Z,12Z)/22:5(4Z,7Z,10Z,13Z,16Z)/20:5(5Z,8Z,11Z,14Z,17Z))
Link: http://www.hmdb.ca/metabolites/HMDB52737
